amino acid transmembrane transporter activity (GO:0015171)
Saccharomyces cerevisiae, YeastEnrichr library GO Molecular Function 2018

Set type: genes annotated to a Gene Ontology molecular function

Genes (30):
- AGP1 (amino acid transporter AGP1)
- AGP3 (amino acid permease AGP3)
- ALP1 (arginine permease ALP1)
- AVT1 (Avt1p)
- AVT2 (Avt2p)
- AVT3 (Avt3p)
- AVT4 (Avt4p)
- AVT5 (amino acid transporter)
- AVT6 (aspartate/glutamate transporter)
- AVT7 (Avt7p)
- BAP2 (branched-chain amino acid permease BAP2)
- BAP3 (amino acid transporter BAP3)
- CAN1 (arginine permease CAN1)
- DIP5 (dicarboxylic amino acid permease)
- GAP1 (amino acid permease GAP1)
- GNP1 (glutamine permease GNP1)
- ILT1 (Ilt1p)
- LYP1 (lysine permease)
- MUP1 (Mup1p)
- MUP3 (Mup3p)
- PUT4 (proline permease PUT4)
- RTC2 (cationic amino acid transporter)
- TAT1 (amino acid transporter TAT1)
- TAT2 (aromatic amino acid transmembrane transporter TAT2)
- VBA1 (Vba1p)
- VBA2 (Vba2p)
- VBA3 (basic amino acid transporter)
- VBA4 (Vba4p)
- YPQ1 (cationic amino acid transporter)
- YPQ2 (Ypq2p)
